microRNA set: positive regulation of type I interferon-mediated signaling pathway (GO:0060340)
Species: Mus musculus
Database: miEAA, GO Annotations indirect mature

microRNAs (82):
- mmu-let-7b-5p
- mmu-miR-105
- mmu-miR-10a-5p
- mmu-miR-10b-5p
- mmu-miR-1187
- mmu-miR-1192
- mmu-miR-1194
- mmu-miR-1195
- mmu-miR-1198-5p
- mmu-miR-1199-5p
- mmu-miR-124-3p
- mmu-miR-129-5p
- mmu-miR-134-5p
- mmu-miR-146a-5p
- mmu-miR-155-5p
- mmu-miR-15a-5p
- mmu-miR-186-5p
- mmu-miR-188-3p
- mmu-miR-1b-5p
- mmu-miR-205-5p
- mmu-miR-26a-5p
- mmu-miR-291a-3p
- mmu-miR-294-3p
- mmu-miR-295-3p
- mmu-miR-297b-3p
- mmu-miR-298-5p
- mmu-miR-302a-3p
- mmu-miR-302b-3p
- mmu-miR-302d-3p
- mmu-miR-3057-3p
- mmu-miR-3075-5p
- mmu-miR-3079-5p
- mmu-miR-3082-5p
- mmu-miR-3089-5p
- mmu-miR-3102-3p
- mmu-miR-329-3p
- mmu-miR-339-5p
- mmu-miR-34b-5p
- mmu-miR-362-3p
- mmu-miR-362-5p
- mmu-miR-450b-5p
- mmu-miR-451a
- mmu-miR-452-3p
- mmu-miR-466a-3p
- mmu-miR-466a-5p
- mmu-miR-466b-3p
- mmu-miR-466c-3p
- mmu-miR-466d-3p
- mmu-miR-466d-5p
- mmu-miR-466e-3p
- mmu-miR-466e-5p
- mmu-miR-466f-3p
- mmu-miR-466h-3p
- mmu-miR-466i-3p
- mmu-miR-466i-5p
- mmu-miR-466k
- mmu-miR-466l-5p
- mmu-miR-466m-3p
- mmu-miR-466n-3p
- mmu-miR-466o-3p
- mmu-miR-466p-3p
- mmu-miR-466p-5p
- mmu-miR-467f
- mmu-miR-467g
- mmu-miR-495-3p
- mmu-miR-501-5p
- mmu-miR-511-3p
- mmu-miR-5113
- mmu-miR-5116
- mmu-miR-5135
- mmu-miR-665-3p
- mmu-miR-669f-3p
- mmu-miR-669m-3p
- mmu-miR-682
- mmu-miR-693-3p
- mmu-miR-694
- mmu-miR-703
- mmu-miR-706
- mmu-miR-709
- mmu-miR-871-5p
- mmu-miR-875-3p
- mmu-miR-876-5p
